# Increased Pulmonary Ventilation MP:0005575

Organism: Mus musculus
Source: Enrichr library MGI Mammalian Phenotype Level 4 2024
Set type: genes associated with a phenotype
Resource: http://www.informatics.jax.org/

Genes (17):
- Semg1 (semenogelin 1)
- Ache (acetylcholinesterase)
- Kcnj3 (potassium inwardly-rectifying channel, subfamily J, member 3)
- Egln1 (egl-9 family hypoxia-inducible factor 1)
- Drd2 (dopamine receptor D2)
- Slc13a3 (solute carrier family 13 (sodium-dependent dicarboxylate transporter), member 3)
- Nadsyn1 (NAD synthetase 1)
- Trappc2 (trafficking protein particle complex 2)
- Nos1 (nitric oxide synthase 1, neuronal)
- Cdh26 (cadherin-like 26)
- Il13 (interleukin 13)
- Chrnb2 (cholinergic receptor nicotinic beta 2 subunit)
- Lta (lymphotoxin A)
- Epo (erythropoietin)
- Gpank1 (G patch domain and ankyrin repeats 1)
- Phox2a (paired-like homeobox 2a)
- Nipal3 (NIPA-like domain containing 3)
